Organism: Mus musculus (genes given as human orthologs)
Source: Harmonizome dataset MPO Gene-Phenotype Associations
Set type: phenotype
Association: gene-phenotype associations from phenotyping studies of knockout mice
Measurement: association by various assays depending on phenotype

Genes (23):
BCL3, CACNB4, CBFB, CCR6, CTNNB1, CXCL13, GCSAM, GFRA1, IGHM, ITGA4, NFKB1, NFKBIA, NKX2-3, NOD2, RELB, RIGI, RUNX1, SASH3, SPPL2A, TNF, TNFRSF11A, TNFRSF1A, TOX

Gene set: abnormal peyer's patch number
anomaly in the number of the protruding lymphoid tissue located on the mucosa of the small intestine that is composed of densely packed B cell follicles (Mammalian Phenotype Ontology, MP_0008131)
Link: http://www.informatics.jax.org/searches/Phat.cgi?id=MP:0008131
